Phenotype: Microcolon
Organism: Homo sapiens
Source: Human Phenotype Ontology gene annotations
A colon of abnormally small caliber.
Identifier: HP:0004388
Parent terms: is a Aplasia/Hypoplasia of the colon

Genes with this phenotype in their diseases (11):
- GATA6 (GATA binding protein 6): heart defects, congenital, and other congenital anomalies (OMIM:600001, occasional)
- LMOD1 (leiomodin 1): Megacystis-microcolon-intestinal hypoperistalsis syndrome (ORPHA:2241, very frequent); megacystis-microcolon-intestinal hypoperistalsis syndrome 3 (OMIM:619362, 1/1)
- MYLK (myosin light chain kinase): Megacystis-microcolon-intestinal hypoperistalsis syndrome (ORPHA:2241, very frequent)
- ZMPSTE24 (zinc metallopeptidase STE24): Restrictive dermopathy (ORPHA:1662, occasional)
- MYH11 (myosin heavy chain 11): Megacystis-microcolon-intestinal hypoperistalsis syndrome (ORPHA:2241, very frequent); megacystis-microcolon-intestinal hypoperistalsis syndrome 2 (OMIM:619351, 2/2)
- AP1S1 (adaptor related protein complex 1 subunit sigma 1): MEDNIK syndrome (OMIM:609313, 1/6)
- GUCY2C (guanylate cyclase 2C): intestinal obstruction in the newborn due to guanylate cyclase 2C deficiency (OMIM:614665)
- FRYL (FRY like transcription coactivator): Pan-Chung-Bellen syndrome (OMIM:621049, 1/14)
- LMNA (lamin A/C): Restrictive dermopathy (ORPHA:1662, occasional)
- SOX10 (SRY-box transcription factor 10): Peripheral demyelinating neuropathy-central dysmyelinating leukodystrophy-Waardenburg syndrome-Hirschsprung disease (ORPHA:163746, frequent)
- ACTG2 (actin gamma 2, smooth muscle): Megacystis-microcolon-intestinal hypoperistalsis syndrome (ORPHA:2241, very frequent); visceral myopathy 1 (OMIM:155310); Megacystis-Microcolon-Intestinal Hypoperistalsis Syndrome 5 (OMIM:619431, 2/2)
